Malignant neoplasm of breast (part 1 of 2)
Homo sapiens, DisGeNET, all sources

UMLS: C0006142
Class: Neoplastic Process

Score 0.3 or more (1084):
BARD1 BRCA1 BRCA2 ESR1 PIK3CA TP53 CAV1 CDH1 ERBB2 PTEN CHEK2 PALB2 BRIP1 AKT1 ATM EP300 FGFR2 KRAS RAD54L PARP1 AKT2 AR CASP8 CDKN1B NQO1
ESR2 FGF3 FGFR1 FLT1 FN1 GATA3 FOXA1 HRAS IGF1 MDM2 MMP1 NOS2 NOTCH1 ROR1 PHB1 PTHLH RAD51 RB1 STAT1 TBX3 NCOA3 BAP1 PPM1D FBXW7 NOTCH2
RB1CC1 GPNMB FGF4 IFNB1 PDPK1 PLA2G4A NCOR1 ZNF366 ADAR MYH9 SREBF2 ICAM5 APC2 GRIK2 NRCAM STARD8 CDKN2A COL7A1 ERBB4 MSH6 HADHB LSP1 MDM4 ABCC1 NBN
RAD51B ZNF432 HOXB13 ZNF365 TOX3 ARID1B FTO NOP9 LGR6 STXBP4 OLA1 ZMIZ1 NR2F6 NAT2 ABL1 ADAM10 JAG1 AHR APC APRT AREG BAG1 BAX CCND1 BCL2
BMP2 BMP4 BRAF CAT CCNE1 CHEK1 COMT CLDN4 CSF1 CSF1R CSF2 CSF3 CST6 CTNNB1 CYP1A1 CYP1B1 CYP2D6 CYP3A4 CYP17A1 CYP19A1 CYP24A1 DNMT1 DNMT3A DNMT3B E2F1
EDNRA EGF EGFR EPHB4 ERBB3 ESRRA ETV4 EZH2 F3 FASN FOXM1 FOS MTOR GJA1 GLI1 GPER1 GPX1 GRB7 GSN GSTP1 H2AX NRG1 HIC1 HIF1A HMOX1
HRG HSP90AA1 IFNG IGF1R IGFBP5 IGFBP7 IL1B IL6 CXCL8 IL10 IDO1 JUN KDR KRT5 STMN1 LEP LEPR LOXL2 MAP3K1 MKI67 MMP2 MMP3 MMP9 MMP14 MRE11
MST1 MTHFR MTR NHS NOS3 NOTCH3 NOTCH4 YBX1 PAEP SERPINB2 PAK1 PGR ABCB1 SERPINB5 PIK3CB PIN1 PRKAA1 PRKAA2 MAP2K7 KLK10 PTGS2 RAD51C RAF1 RARA RARB
RECQL CXCL12 SFRP1 SLC2A1 SLC5A5 SNAI2 SNAI1 SNCG SOD2 SPP1 SRC STAT3 STAT5A AURKA SULT1A1 ZEB1 TERT TFAP2A TFRC TGM2 THBS1 TNF TOP2A TP53BP1 TP73
TYMS VDR VEGFC VIM WT1 XBP1 XRCC2 XRCC3 CXCR4 ADAM12 ARID1A BCAR3 NCOA1 TNFSF10 INPP4B CLDN1 ABCG2 BCAR1 APOBEC3B KEAP1 ZEB2 ABCB6 NDRG1 YAP1 AGR2
SORBS1 HPSE IL24 UBE2C NISCH DKK1 SIRT1 SLC39A6 PHGDH PDCD4 SETD2 FOXP3 WWOX MTDH MALAT1 BCAR4 MIR10B MIR126 MIR141 MIR145 MIR146A MIR200B MIR200C MIR205 MIR206
MIR214 MIR221 MIR222 MIR29A ADRA1A CUX1 DHFR ETS2 KIT NF1 RELA SLC2A5 TEK PER2 TUBB3 KCNIP3 WNK1 PPARGC1B MIR342 DDX3X EPOR FLNA GPI HMMR HES1
IKBKB KRT8 MIF RPS6KA3 SFRP2 TXN NRIP1 SLCO1B1 CADM1 RNF115 LEF1 EMSY ANKRD30A APOBEC3A MIR152 MIR429 ALK CD40 CDH5 ATF2 FABP4 PIM1 PLXNB1 PER3 RASAL2
FST LAMTOR5 MIR127 BIRC5 CXCR5 C1QBP CD74 CFL1 CPT1A ENO1 KCNH1 KRT14 KRT18 MME NF2 SLC67A1 PER1 PTGS1 RBM3 MAP2K4 TOP1 TIMELESS PRC1 DLEC1 NET1
NCOA2 SGK3 DLL4 KDM3A H19 MIR132 MIR301A MIR489 ATP2A3 BCL2A1 DDIT3 FGF10 FHL2 FOLR2 GPX4 HOXB9 HP MFGE8 NEDD4 PFKFB4 RPS6KB2 CCL20 NR2F1 WNT10B TFPI2
STC2 SLC16A3 JMJD6 SULF2 RAPH1 ABRAXAS1 MIR10A OCLN ACHE BCHE CDKN2C CSNK1D DPYD ECT2 EIF4A2 ELK3 FLNB GAB1 GPX2 GZMB LDHB LHCGR MSI1 MYOD1 PLD2
PLS3 PTPRC RPS6 SHMT1 DEK KMT2D PDLIM7 THEMIS2 ADAMTS1 H6PD CLCA2 TACC2 PRDX5 PBRM1 ARRDC3 FKBPL CLSPN FOXQ1 NORAD ABCA4 ACVR1 APCS BIRC2 BMPR2 CBFB
CDA CDC27 CENPF CNR2 DSC3 LPAR1 EFNA1 ERCC6 FBL MECOM FABP7 GABRP GPC1 HDLBP HHEX MAL MAOA CXCL9 NFKBIA NQO2 OCA2 SERPINE2 RARG ROBO1 RRAD
CLIP1 SFRP5 SLC35A2 XDH CUL5 EXO1 AKAP12 HDAC4 AKAP9 TENM1 TNIP1 ARFGEF2 SLCO2B1 EPB41L3 TRIM29 ANGPTL4 HDAC7 BCL11A NAA25 MED28 ADAM33 SRARP TMPRSS6 AFP AMFR
ARF1 ARHGDIA BGN BTK CASP7 CDH2 DDX10 DES EDNRB ENPEP EREG FAAH EFEMP1 FUS UTS2R HSD11B1 IRF8 IFNA2 LLGL2 MAGEA4 MEIS1 MMP10 NUP98 PCDH8 RGS2
RPS4X SRSF1 SLC2A2 TCP1 TP53BP2 NSD2 DAP3 NUP214 MFAP5 H4C1 EIF2S2 MTMR3 MAP3K13 REPS2 TCL1B PDCD6 SEMA3A PPM1E DIP2C NCOA6 CIC PLCB1 ABCB10 ZFYVE26 CHD5
FBXO8 DLL1 KLK15 GSDMB ARAP3 MICAL1 EHMT1 LIMD2 ATG10 ACCS CTU1 FOXP4 FGD5 ZNF404 GEN1 MIR101-2 MIR24-2 ACADM AQP8 ASL BMP1 CCNH CFL2 COL11A1 CRHR1
DIO3 DMD DVL3 ERCC3 GRIK3 CXCL3 HLCS HNRNPK HNRNPL HOXA4 HSPA1B IBSP JAG2 KCNA5 LIPE MAGEA1 MT3 NDUFS3 NMBR PDGFA PDZK1 CFP POU2F1 PPA1 PRODH
PRPS1 PTPN14 PTPRD RAC2 RPS9 RXRB SCP2 SIM1 SLAMF1 SLC6A3 TBXAS1 UMPS VEGFB VWF WARS1 H2BC4 SYNJ2 PRP4K HERC2 SLC6A5 SLC28A1 TP53I3 SPAG6 ARHGAP11A ZC3H11A
SRGAP3 G3BP2 MED12 AKAP8 UBD LBX1 MAGED2 DEPP1 BTN3A2 DOP1A MCF2L2 SIK3 COTL1 HEY2 MACF1 KAT6B NIPBL APPL1 HEYL TAS2R13 MAGEC2 MRPS23 TREM1 RMND1 ELP3
RPRD1A P3H2 DHX32 TRERF1 GKN1 GALNT16 EPG5 RIC8A BCORL1 SMC6 MANEA SUV39H2 ZNF668 ZNF436 PRRT1 SLC2A10 CLPTM1L RSPO3 RCCD1 HELQ LRRC3B FLACC1 AHSA2P SPATA18 ADHFE1
TICAM1 ZNF569 B3GALNT2 TEKT4 SUSD3 GPC2 NSMCE2 SLC10A6 CEP85L MIR31HG MNX1-AS1 ABCA3 ACO2 ACTA2 ACY1 ALDOA ANK1 ANK2 NUDT2 APOC4 SHROOM2 ARAF ATP6V0B ATP7B AVPR2
C1QB ZNHIT2 CD2 LRBA CDH10 CDS1 CHRND CLCN1 CLIC1 CNGA2 COL19A1 CRX CRYAA CST4 DGKG DBN1 DNAH9 DNASE1L3 DPAGT1 EEF1B2 EEF2 EGR1 EIF5 CELA1 FKTN
G6PC1 GABRA4 GDF10 GNAI2 GOLGB1 NPBWR1 GRIN2D GRM6 CXCL2 GTF2A1 GUCY1A2 GUCY2F H1-2 HGF HK3 HOXA3 HOXD11 SP110 IGBP1 ITGA9 EIF6 KCNJ1 KCNJ15 KPNA5 KTN1
LAMA2 LGALS2 LLGL1 PRICKLE3 MAN2C1 MET MIA2 AFF1 MYC MYH1 PPP1R12B NDUFA2 NDUFA3 NDUFA8 NFYC PDE2A ATP8B1 PHKB PLAU PLOD1 PNLIPRP1 POLH POLR2F PPP1R3A PRRG1
NECTIN2 RANBP1 RAP1GAP RASGRF2 RFC4 RFX2 RHD RPL23A RPL31 RPLP2 RPS7 RPS8 SCNN1B SKIC2 SLC8A3 SLC9A2 SMARCA4 SMARCD1 SORL1 SPAST SPTAN1 STAT4 STX5 SURF1 VPS72
TECTA TESK1 THBS3 TLE3 TLL1 TSPAN4 TNS1 TPM4 TPTE TRPC4 TTC3 UPK1B WNT1 ZNF22 ZNF75A PRRC2A HSD17B8 CUBN FXR1 DYSF EOMES ELP1 DGKE DDO APOL1
THOC5 TP63 SSNA1 DDX18 TAX1BP1 AP1M1 KALRN ARTN SLC7A7 MAP3K6 INA RRP9 LRRFIP1 MED14 OTOF ARHGAP29 AKAP6 PPM1F ZNF646 ACAP1 MRPL19 CTIF LRRC37A RCE1 TANK
SH2D3A ARFRP1 FARP1 HNRNPR PKDREJ EIF3M SPTLC1 ENTREP3 POP1 TMED1 B4GAT1 CLASRP ZNF277 WBP4 ABCB8 GALNT5 GPR45 NID2 FRMPD1 TRAPPC8 CCT5 KLHDC10 SPEN KDM1A TBC1D9B
COLGALT2 GGA3 ZCCHC14 RGL1 SYNE2 ASTN2 EHBP1 VPS39 SYNE1 UBR4 HEY1 ZNF281 STX12 ZNF318 SIPA1L1 SETBP1 GGA1 TOR1AIP1 RIBC2 IL1RAPL2 ARFGAP3 CNNM4 DAZAP1 PABPC1 TRMT2A
CLUL1 CNTN6 GOLIM4 UTP20 CDH20 MRPS28 MRPL13 PURG PIK3R4 SMARCAL1 ITSN2 ARHGEF4 CUTC MRPS7 TRAPPC12 CYB5R4 HSPA14 NME8 KRT76 HOOK1 NIP7 ANAPC5 EVL PHF7 PPHLN1
CPSF3 PADI3 INPP5K SIX4 SEMA5B NLE1 SMOX GNB1L UGT1A9 ARHGEF38 TMEM161A OXSM MAGOHB ZDHHC4 RIF1 ZNF532 SBNO1 UQCC1 PACC1 TMEM39A STRBP MTMR8 KIF16B N4BP2 ZFP64
NUP133 PCDHGB6 PCDHB15 MOSPD1 PANX2 FEM1C CMC2 MRPS22 SLC17A6 MCOLN1 ELAPOR1 LRRC7 PDZD4 ZSWIM5 MAGEE1 WFDC1 OSTC TRMT11 ANKEF1 FAM217B RUSF1 FNDC3B PCDH20 MRPL9 FASTKD3
DYNC2H1 TXNDC15 LONRF3 ZBTB3 RUFY1 WDCP PUS1 CFHR5 TSC22D4 OR12D3 FCRL5 TCF7L1 DDX59 COG3 INHBE TFAP2D OBSCN FSCB ZNF644 NLRC5 ZNF541 SYT3 NOA1 HOOK3 LZTS2
L3MBTL3 KBTBD8 PLEKHA8 SLC67A2 TMEM25 TMTC4 H2BC12 MICALL1 MACIR STPG1 SPOCD1 SCARF2 LMF2 RASL10B BOC ALKBH8 SLC25A51 ATP6AP1L LDHAL6B TRMT10A PIGS ADAT3 SACK1F SLC22A9 SORCS1
OSBPL11 FCRL3 AGAP2 SCGB3A2 DNAJC24 EFCAB13 MIMS1 NLRP8 WDR88 KLHDC7A C1orf87 TMEM125 FAM131A METTL6 RTP1 DNAJC21 UBLCP1 CD109 MPLKIP RALYL OR1N1 ABHD12B UNC45B ANKRD29 DTX3L
TAFA4 VPS13B MAMDC4 USP54 GPR180 DAW1 XIRP1 GIMAP1 ADAMTS19 DTX3 NUDT17 ZNF25 ZNF438 SLC39A12 NSUN6 ADGRF4 KIF6 RNF182 PXDC1 BEND7 HEPACAM2 SNX32 MAP7D2 HEATR9 CATSPERE
ALS2CL BOD1L1 PGBD3 JAKMIP3 OTOGL EXOC3L1 CAVIN1 ANKRD34A RNF149 H2AC21 KRTAP20-1 KRTAP21-1 NLRP9 NLRP14 ZNF546 TRIML1 TREML1 KCNT2 CTU2 WDR53 SPATA21 MROH7 C5orf34 KRTAP10-8 LINC00671
C4orf50 GFRAL PLEKHD1 HAPLN4 YY2 MIR345 LRRC37A2 KANSL1-AS1 ZNF667-AS1

Score 0.1 to 0.3 (663):
THRB ETV6 ESPL1 ADSL MLH1 MSH2 MUTYH PVT1 RET SLC19A1 TCF7L2 TGFBR2 SLC4A7 MRTFA CASC16 PRSS46P CCDC170 PMS2 COL1A1 SIAH2 TET2 ITPR1 ARHGEF5 RNF146 CASC9
TAB2 BABAM1 ANKLE1 EBF1 HSPG2 PEX14 FANCI CDKN2B-AS1 PDE4D POU5F1B ELL ADAM29 RALY DCLRE1B FBXO11 CCDC88C CASC8 NAT1 ABO ACTB ADH1C ADM ADRB2 AGER AGT
AGTR1 ALB ALCAM ALDH1A1 AKR1B1 AMH ANGPT1 ANGPT2 ANXA1 ANXA2 ANXA5 ANXA6 APEX1 XIAP APOE KLK3 FAS STS ATF3 ATR BACH1 BCL6 BDNF CEACAM1 BLM
BMI1 BMP6 BMP7 BSG KLF5 BTF3P11 CAPN5 CA9 CA12 CALCB CALCR CALR CASP3 CASR RUNX2 RUNX1 RUNX3 CCK CCNB1 CCND2 CD34 CD36 CD44 CD47 CD68
CD151 CDK1 CDC25A CDC42 CDK2 CDK4 CDK6 CDKN1A CDKN2B CEACAM5 CEACAM3 CEACAM7 CHI3L1 CHKA CISH CKS1B CLU CMA1 CCR5 CCR7 COL11A2 COX8A CLDN7 CPOX CREB1
CRK CRP MAPK14 CTAA1 CCN2 CTLA4 CTSB CTSD CTSL CYP1A2 CYP2B6 CYP2C19 CYP27B1 DACH1 DAPK1 DCN ACE DHCR24 DLX4 ATN1 DUSP1 E2F4 TYMP EPHA2 EIF4E
EIF4EBP1 ELAVL2 ELF3 CTTN EPAS1 EPHB2 EPO ERCC1 ERCC2 ERCC4 ERCC5 ESRRB ETS1 F2R F2RL1 FANCD2 PTK2B FDXR FEN1 FGF1 FGF2 FGF7 FGFR4 FHIT FOXC1
FOXO1 FOXO3 FOSB NR5A2 FUT4 XRCC6 GABPA GAPDH GH1 GHRH GLS SFN CXCR3 GRB2 GRID1 GRID2 GRN NR3C1 CXCL1 GRPR GSK3B GSTM1 GSTM2 GSTT1 HAS2
HDAC1 HFE HK2 HLA-A HLA-G HMGB1 HMGA1 HNF4G HOXA5 HPGD HSD17B1 HSF1 HSPA4 HSPA5 HSPB1 HSPB2 HTC2 TNC ICAM1 IFI27 IGF2 IGF2R IGFBP2 IGFBP3 CCN1
IL1A IL2 IL4 CXCR2 IL11 IL15 IL17A IL18 CXCL10 INSR ITGA6 IRS1 ITGB1 ITGB3 JAK2 JUNB JUND CD82 KISS1 KRT19 LASP1 LCN2 LDHA LGALS1 LGALS3
LIG4 LMNA LNPEP LOX LPA EPCAM SMAD2 SMAD3 SMAD4 MAPT MCAM MCL1 MFAP1 SCGB2A2 MGMT MMP7 MMP8 MMP11 MMP13 MPO MRC1 MSH3 MT1E MT-CO2 MT-CYB
MTRR MT-TE MUC1 MYB MYBL2 MYD88 MYO9B NUCLEOLIN NEK2 NEU1 NFE2L2 NFKB1 NGF NME1 NPY NPAS2 NRAS NT5E NTRK1 ODC1 OGG1 TNFRSF11B OSM SERPINE1 CNTN3
PRKN PAX9 PCNA PDCD1 PDK1 PECAM1 PFN1 SERPINB6 PIK3CD PIK3CG PIK3R1 PIP PITX2 PKM PLAG1 PLAT PLG PLK1 PML PON1 POU5F1 PPARA PPARG PTPA PRKAB1
PRKCA PRKCB PRKDC MAPK1 MAPK3 MAPK7 MAPK8 PRL PRLR PROS1 KLK6 PSEN2 PSG2 PSMD9 PTH PTK2 PTK6 PTPN1 PTPN11 PXN RAC1 RAD51D REN RNASE3 ROS1
RPE65 RPS6KB1 RRAS RRM1 S100A4 S100A6 S100A7 S100A8 S100A9 S100B SATB1 SCD CCL2 CCL5 CCL18 CCL21 SDC1 SELE SET SHBG SIX1 SKP2 SLC9A1 SLC16A1 SLC22A3
SLN SOAT1 SOX2 SOX4 SOX9 SP1 SPARC SST SSTR4 ST14 STAT5B STAT6 STK11 SYK TAC1 ADAM17 MAP3K7 TAFAZZIN TFAP2C TFF1 TGFA TGFB1 TGFBR1 TIMP1 TIMP2
TIMP3 TLR1 TLR4 TNFRSF1A TNFRSF1B TNNT3 TRPS1 TSG101 TTK TWIST1 UGT2B7 UVRAG VASP VEGFA EZR VIP WNT5A XPC XRCC1 XRCC4 ZFP36 ZNF217 BTG2 USP7 AIMP2
FOSL1 HMGA2 TAM AXIN2 LMO4 TNFSF11 IRS2 EIF3A BECN1 TNFRSF11A TNFRSF10B NRP1 NR1I2 SPHK1 SQSTM1 MBD2 HSPB3 SOCS3 CLDN6 DIRAS3 MTA1 NEURL1 LPAR2 HACD1 PTTG1
KLF4 CD163 SLIT2 PPIG KL NHERF1 ADIPOQ COX5A GRAP2 GSTO1 NPEPPS NR1D1 CLOCK NCOR2 TRAF4 KLK4 IKBKE GREB1 HDAC9 SCO2 SRA1 HDAC6 RAD50 NAMPT PAK4
DLC1 PRMT5 CAP1 CARM1 MYBBP1A CIB1 ZNRD2 CXCL13 ARFGEF1 AHSA1 PDLIM5 POSTN KHDRBS1 CXCR6 CTCF DCTN6 NES KDM5B SEPTIN9 WASF3 PGRMC1 LILRB1 PPARGC1A SUB1 CKAP4
COPS5 RASSF1 PHB2 TBC1D9 DICER1 SIRT3 BRD4 SMUG1 SPDEF BRMS1 RNF19A POLDIP2 RNU1-1 PELP1 FOXP1 DKK3 AGO2 HPGDS MCAT SGSM3 MCTS1 CD274 PSAT1 ERVW-1 F11R
TMED7 GMNN HSD17B7 GDE1 TLR9 KRT20 UGT1A1 TRPM7 BANP SLC52A1 LAPTM4B MEG3 IL17RB NLRP2 RETN SLC12A9 ACKR3 SHROOM4 INTS2 SEMA6A PREX1 CIP2A ANO8 ZNF410 BRCA3
GAS5 HEATR6 SOX17 MRPL34 DDA1 FSD1 ABHD8 SLC52A2 MUL1 MCPH1 VTCN1 LIN28A TNIP3 PPP1R2C CD276 SRCIN1 COL18A1 NECTIN4 ARHGAP24 PLVAP CHST9 BCL2L12 FSD1L USHBP1 BRMS1L
ABCC11 MUC16 PRRT2 ANIB1 MUCL1 CDYL2 EMID1 SYNPR SLCO6A1 CFAP54 PWAR1 AQP4-AS1 NEK10 CBLL2 C11orf65 NEAT1 TAS2R64P FMN1 TICAM2 GSTK1 LDLRAD1 ADAMTS7P3 LINC01376 LINC01194 MIR100
MIR122 MIR125A MIR139 MIR140 MIR142 MIR143 MIR148A MIR155 MIR17 MIR18A MIR182 MIR191 MIR195 MIR19B1 MIR20A MIR200A MIR203A MIR204 MIR21 MIR210 MIR22 MIR223 MIR27A MIR27B MIR29B1
MIR29B2 MIR30A MIR30C2 MIR31 MIR34A MIR93 MIR96 MIR335 MIR340 MIR373 MIR375 MIR20B MIR497 MIR499A POU5F1P3 POU5F1P4 EMBP1 UCA1 CCR2 DIRC3 HOTAIR PGAM1P5 CD24 TMED7-TICAM2 COMMD3-BMI1
ERVK-20 PCAT1 ERVK-18 LINC-ROR LINC01416 LINC02143 LINC01527 LINC01488 DLX2-DT MTCO2P12 ERVK-32 H3P23 H3P10

Score below 0.1, mostly text-mined (5193):
ADRA2B, BCS1L, BRS3, CCND3, CDC25C, CDH13, CDK7, CDKN1C, CDKN3, VCAN, CTAG1B, CTBP1, CTNND1, DDX5, DUSP4, EPHA3, VEGFD, GDNF, GLO1, GPR42, IFNA1, IFNA13, IGFBP1, IL1RN, CXCR1,
IL13, ILK, ING1, ITGA5, MEN1, MTNR1A, PAWR, PRKD1, RNU1-4, RRM2, FSCN1, SOX10, SSTR2, STC1, SULT1E1, TLR2, TPT1, UGCG, VCAM1, VIPR1, PCGF2, CUL4A, CCN5, PROM1, CCNE2,
XPR1, PIWIL1, GDF15, MELK, NR1I3, TRIM28, FERMT2, PTP4A3, RHOBTB2, LPAR3, WWTR1, MYOF, BBC3, PYCARD, FANCM, CCAR2, ZNF350, SMURF2, NANOG, GRHL2, TCHP, ZNF469, HAVCR2, STARD13, SCGB3A1,
CYP4Z1, MIR137, MIR149, MIR26B, MIR320A, MIR193B, ANXA3, ARF6, BMAL1, AXL, BNIP3, DDR1, CASP9, CDX2, CEBPD, CRY2, CRYAB, ESRRG, FGF8, FOLH1, GDF2, HOXB7, HOXD13, PRMT1, IL2RA,
CYP4F3, MCC, MGP, MSMB, MT1F, MT1JP, NEDD9, P2RX5, PAPPA, POLD1, MED1, MAP2K1, PTCH1, RASA1, RBP1, RPS6KA1, S100A1, SAFB, SLC20A1, SOD1, SYT1, TBX2, TFPI, TGFBI, TLR3,
TSC2, UBE2I, WRN, RASSF7, USP9X, RECK, CDK10, ABCC3, CCN6, LATS1, GAB2, AKT3, TXNRD2, MRPS30, RAB40B, MMRN1, WWC1, WBP2, KLK5, PRSS50, ADIPOR1, RAB25, NDRG2, MTA3, TRIB3,
GORASP1, SMYD3, GATM, PPP1R1B, ORAI1, LMTK3, CKS1BP7, CTCFL, CTAG1A, KMT5A, MIRLET7B, MIR15A, MIR183, MIR29C, MIR30C1, MIR34B, LINC01672, LOC107987479, ACACA, ADH1B, ALDH1A3, APOA1, APP, FASLG, RHOA,
ATP2B2, BAD, BIK, BST2, BUB1, TSPO, CALM1, CAMP, CCNA2, CD59, CDC20, CDH3, CDK9, CEBPB, ABCC2, CREBBP, CYP2E1, CYP3A5, CYP11A1, GADD45A, TIMM8A, EIF4G1, ELF5, ENG, FABP5,
FBLN1, FOXF1, FLOT2, FLT4, G6PD, GHR, GLI2, GRM1, GRP, GTF2H1, HMGCR, HNF4A, HOXD10, AGFG1, IL6ST, IRF1, LGALS7, LIFR, LIMK1, LRP1, LTA, LUM, MAD2L1, SMAD7, MBL2,
KMT2A, MSN, MT1A, MT1B, MT1H, MT1L, MT2A, NFATC2, PEBP1, PRDX1, PDGFRB, PFKFB3, PKD1, POU1F1, POU4F2, PRNP, PTPN6, PVR, RAC3, MOK, RBBP8, REST, RFC1, ROCK1, CXCL5,
STIM1, TCF4, TFF3, TM7SF2, TPD52, NR2C2, HSP90B1, TRAF2, TXNRD1, UCHL1, KDM6A, YWHAZ, FZD4, NR0B2, DYRK2, BHLHE40, SOCS1, IQGAP1, HDAC3, ARHGEF2, CXCL14, MVP, DNM1L, EBI3, HAX1,
ATG7, TXNIP, POLQ, PLAC1, STARD3, ERP29, FSTL1, PSIP1, PHLDA1, KDM4B, ZNF423, DAPK2, NUP62, PART1, INTS6, IL17B, RPS6KA6, UHRF1, CERS2, ING4, DCTN4, TNFRSF12A, SIRT6, OTUD4, ANO1,
RBM38, S100A14, KMT2C, GOLPH3, GGCT, TET1, TMPRSS13, LMLN, DNER, PRAP1, PIWIL4, OXER1, GPRC6A, STING1, USP17L2, LIAT1, MIR106B, MIR150, MIR185, MIR17HG, MIR423, MIR424, MIR451A, MIR503, LGALS7B,
MIR590, MICA, NR0B1, ALOX5, ARR3, ASAH1, ATF4, AVP, BTG1, CALCA, CALM2, CALM3, CAV2, CBR1, CD80, CDH11, CETN1, CGA, COMP, CLDN3, CRMP1, CRYZ, CSNK1E, CTSK, CTSS,
CXADR, CYP2C8, BRINP1, DECR1, DPP4, E2F2, ELANE, EPHX1, EYA2, FABP3, FANCC, FAP, FAT1, FCGR3A, FKBP4, FOXF2, FOXC2, FLI1, FOLR1, FYN, GATA4, GC, GHSR, GNRH1, GNRHR,
H2AZ1, HDGF, HLA-DRB1, NR4A1, HOXA1, HSD11B2, ID1, IGFBP4, IL7, IRAK1, ISG20, ITK, MB, MECP2, MST1R, MT1G, MT1M, MT1X, NEUROD1, GNE, NRF1, NTRK3, NUCB2, P2RY2, PC,
PDGFRA, SERPINF1, POLG, PPARD, PRKAR1A, PRKCD, PSMD10, PTN, QSOX1, PTPN12, PTPN13, RAD21, RAD52, OPN1LW, RXRA, CCL22, SRSF3, SHC1, ST8SIA1, SIPA1, SOS1, SPG7, SREBF1, TRIM21, TACC1,
TBX1, TERF2, TGFB2, THRSP, UCP2, UGT2B17, NR1H2, UTRN, VAV2, WEE1, WNT7B, XIST, YY1, TRIM25, PRDM2, NR4A3, MLRL, TAGLN2, ULK1, PEA15, RIPK1, IL18R1, CFLAR, KAT2B, RNF8,
GPRC5A, CLDN2, NMI, AURKB, IL32, CHST3, ISG15, SETDB1, MFN2, LRPPRC, TRIM13, BCAS2, CITED2, NDC80, PROCR, POLD3, SMR3B, RALBP1, MLLT11, RAB31, WWP1, WDR5, KDM2A, SASH1, LRIG1,
TES, SND1, LAMTOR2, FLVCR1, RGCC, EEF2K, EFEMP2, HUNK, KLK14, IL22, SDF4, UIMC1, LY6K, PIWIL2, ZNF654, TRPV6, PBK, SLC2A4RG, PNPLA2, AICDA, GATAD2B, ANKRD36B, RHBDF1, CDCP1, DHRS11,
GALNT14, ZNF703, SHARPIN, SOX7, SLX4, BEX2, RERG, KRT88P, TSLP, ORAI3, TP53INP1, AZIN2, MRGPRX3, MRGPRX4, GSTO2, KLF17, GPR151, PRIMA1, CYP4Z2P, MED19, MRGPRX1, GADL1, HSD17B13, MIRLET7C, MIR107,
MIR19A, MIR211, MIR23A, MIR23B, MIR98, MIR99A, VN1R17P, GPR166P, MIR148B, MIR381, MIR449A, MIR409, MIR485, MIR146B, MIR494, MIR455, MT1IP, CXADRP1, KRT8P3, LOC111589215, ACTN4, APOB, AQP3, AQP5, RHOC,
ZFHX3, AZGP1, B2M, BCL3, BID, DST, KRIT1, CD9, CD14, MS4A1, CD33, CD40LG, CDK3, CDK8, CEBPA, CLCN3, KLF6, MAP3K8, CRABP2, CRH, CST3, CYLD, CYP2C9, CYP27A1, DDT,
DMBT1, DMP1, E2F3, ECM1, S1PR1, EDN1, EPHA1, EPHA5, EPHB6, EYA1, F5, FANCA, ACSL4, FBLN2, FBP1, FGFR3, FMR1, GATA2, GFRA1, GPC3, GCLC, GOT2, GSTA1, HDAC2, HLA-C,
HLA-DOA, FOXA2, HOXA10, HPN, PRMT2, HSD17B2, HSPA8, HYAL1, IARS1, IL1R1, EIF3E, ITGA2, ITGB4, JAK1, KIFC1, KPNA2, LAG3, LPO, TACSTD2, SMAD1, MCM2, SCGB2A1, MUC4, CEACAM6, NEK3,
CCN3, PA2G4, PCSK6, PAK2, PAX5, PAX6, PGF, PLCG1, PMP22, POLB, PPIA, PRKCZ, LGMN, PTBP1, PTGER4, PTPRA, PTPRJ, PTPRO, PTX3, PLAAT4, RASGRF1, BRD2, SNORD15A, RORA, RPS27,
RSU1, SAI1, SDCBP, SELP, SGK1, SLC6A4, SLCO1A2, SLPI, SRY, SSX2, TACR1, TERC, TFAM, TFF2, THRA, THY1, TIAM1, TSC1, SCGB1A1, UGT8, USP4, VAV1, VDAC1, VHL, XK,
PTP4A2, FZD1, DENR, AKR1C3, NUMB, DYNLL1, ADAM15, TNFRSF10D, TNFRSF10A, CCN4, ARHGEF7, WASL, F2RL3, USP14, SLC16A4, EBAG9, TBPL1, ABCG1, RGS6, MDC1, PCLAF, KIF14, HDAC5, BCL2L11, MSLN,
CDK2AP2, AKR1A1, VAV3, CLEC10A, SEMA4D, KAT5, SCGB1D2, EBP, PPP1R13L, CCL27, NMU, PIM2, RPP14, GALNT6, KLF8, NLRP1, ZHX2, KLRK1, TPX2, PHLPP2, KDM4C, CDK19, RRS1, NCSTN, NCS1,
SF3B1, ANGPTL2, PRAME, SEC14L2, CORO1C, SH3BP4, GABARAPL1, POT1, SIN3A, GNL3, LATS2, FOXD3, TBK1, DELEC1, ASAP1, ZBTB7A, SIRT7, SF3B6, GINS2, ARID4B, CDK12, ANLN, FBLIM1, BCAS3, ALKBH5,
NSD3, SEMA4C, PINX1, RMDN3, PAG1, PDGFC, CHPT1, SMURF1, SALL4, DANCR, RHBDD2, MTUS1, KLHL1, SCUBE2, HAMP, PRDM14, IL25, CAMKMT, MAP1LC3B, MIEN1, ECRG4, SNORD35B, UBASH3B, SNORD14B, SNORD14C,
SNORD14D, SNORD14E, IL33, SAT2, CTHRC1, DCD, AMOT, FSIP1, NPNT, LYPD5, EPHA10, PWAR4, LIN28B, MIR106A, MIR144, MIR192, MIR193A, MIR215, MIR296, MIR7-1, MIR7-2, MIR7-3, MIR135B, MIR374A, MIR202,
MIR519D, MIR638, MIR655, MUC5B, MIR708, MIR190B, SYCE1L, MAGI2-AS3, DSCAM-AS1, TMX2-CTNND1, KLRC4-KLRK1, SPRY4-IT1, NKILA, H3P8, SERPINA3, ABCA1, AOC1, ALOX12, ANPEP, BAK1, BGLAP, PRDM1, ZFP36L1, BUB1B, VPS51,
CA2, CD63, CDK5, CDO1, CFTR, CGB3, RCC1, CHUK, CCR6, COX11, CPB2, CSE1L, CSH1, CSK, CSPG4, CTSO, CD55, DAP, DLD, SARDH, DNASE1, DPEP1, EEF1A2, EEF1B2P2, ELK1,
EPS8, ERN1, F2, FANCF, FGF13, GAST, GJB2, GPX3, GSTM3, HIVEP1, HLA-DQB1, HNRNPA1, HOXA9, HOXC8, HOXD@, HPR, HSD17B4, HSP90AB1, IDUA, IL6R, FOXK2, IRF6, ISL1, ITGAV, ITGB2,
KCNJ3, KCNMA1, KLK1, KLK2, KRT17, LALBA, RPSA, LBR, LDLR, LIF, LMO2, LRP6, LTF, MARCKS, MAZ, CD46, KITLG, MMP17, CD200, MSR1, MT-ATP6, MTTP, MUC2, NCAM1, NELL1,
NEFL, NFKB2, NGFR, NME2, NPM1, DDR2, NTSR1, OXTR, P2RX7, ENPP1, ENPP2, PI3, PIK3R2, PLA2G1B, PLCD1, PLOD2, PRRX1, POMC, PPP1R1A, PPP3CA, PRG2, MAPK9, MAP2K5, EIF2AK2, PSMD8,
PTPN2, RAB27A, RAB27B, RAP1A, KDM5A, RBBP7, RNASEL, ABCE1, RPS14, MAPK12, SCN5A, CCL8, CCL17, SELPLG, SHH, ST3GAL1, SIM2, SLC1A5, SLC6A2, SLC6A8, SPINT1, SRD5A2, SRPK1, TAT, TDO2,
PRDX2, TLR5, TPM1, TPO, TRAF6, TRH, TYK2, UBE2N, UGT2B15, UQCRFS1, VTN, WAS, WNT2, XBP1P1, XPA, XRCC5, MZF1, FZD5, CCDC6, NAA10, FZD7, SPOP, CUL3, CUL1, BCAS1,
LGR5, MKNK1, TNKS, HYAL2, ADAM23, ADAM9, TNFRSF6B, NRP2, SOCS2, KSR1, CDK5R1, SLC13A2, RGN, MTA2, RPS6KA5, EIF2AK3, ROCK2, BAG3, CHD1L, KDM4A, KMT2B, RNF144A, MTSS1, WDR1, CHAF1A,
ABCC5, EDIL3, TOB1, TNK2, RNF41, FLOT1, ABCC4, STUB1, SIGMAR1, TIMM17A, CREB3, SEMA3C, ANP32B, SLC34A2, MRPL28, ST6GALNAC2, SPAG5, PTGES3, MTHFD2, LYVE1, FASTK, STIP1, TMED10, KIF2C, TLK2,
KLK11, NUS1P3, PTENP1, DDX20, PADI2, SIRT2, DAAM1, RRP1B, ITGB3BP, CBX5, PES1, SCRIB, LETMD1, PRPF31, NOC2L, PTPN22, NUPR1, TSPAN13, RBMS3, BHLHE22, RABGEF1, MACROD1, ATAD2, NXT1, MYLIP,
BRD7, ANKRD11, RACGAP1, OSGIN1, SERTAD1, SLC40A1, RMDN1, DCDC2, SOX18, PIMREG, DDIT4, EGLN1, ESRP1, WRAP53, PRMT6, QRSL1, LARP6, CHDH, SAGE1, SYBU, HDAC8, MYDGF, SPHK2, AKR1B10, PCBP4,
GOPC, PAK5, CEMIP, CXCL16, CSMD1, MRPL36, BHLHE41, ADIPOR2, RTL10, VASH2, ASRGL1, RAB11FIP1, SLC19A3, ITIH5, SETD7, ST6GALNAC5, MYCBPAP, ANTXR1, DOT1L, KISS1R, SPZ1, CBX2, AFAP1-AS1, ATAD1, MASTL,
CGB5, CGB8, EPSTI1, EGLN2, CYTOR, NLRP3, CYGB, NUS1, TWIST2, BRI3BP, PDIK1L, PLB1, RMDN2, AGR3, RNF168, DACT2, MPEG1, CERS6, SLC13A5, TMED10P1, TRIM59, BPIFA4P, FFAR4, LINC00511, MIR134,
MIR136, MIR181C, MIR190A, MIR212, MIR216A, MIR224, MIR302A, ZFAS1, MIR326, MIR338, MIR339, MIR378A, MIR382, MIR425, MIR448, MIR452, MIR493, MIR495, MIR483, MIR484, MIR486-1, MIR542, MIR421, MIR605, MIR608,
MIR618, MIR630, MIR663A, MIR671, C20orf181, KLLN, MIR1246, HOTTIP, PGR-AS1, TPTEP2-CSNK1E, LINC01638, LOC107228383, LOC110806263, MNS16A, H3P9, H3P17, AANAT, ACR, ACP3, ACTG1, ACTG2, ADA, ADAM8, PARP4, AP2A1,
AIF1, ALDH2, ALPP, AMPH, SLC25A5, ANXA4, ANXA7, AQP1, TRIM23, ARHGAP1, ARSA, ATIC, ALDH7A1, ATP7A, BCAT1, BCYRN1, BHMT, BMPR1A, BMPR1B, C1QA, C5, C5AR1, PTTG1IP, SLC25A20, CAPN1,
CASP2, CASP10, CBFA2T3, CD1D, CD28, TNFRSF8, CD38, CD70, CDK11B, FOXN3, CCR4, ACKR2, COL5A1, CP, CPD, CPT2, CR1, CRKL, CRY1, CSH2, CTBP2, CTH, CYP2A6, CYP26A1, DAB2,
DCC, DDB2, GSDME, DKC1, DOCK1, DRD2, DVL1, E2F5, EFNA5, EFNB2, EIF4A1, ELAVL1, ELN, MARK2, EMP1, EPHA4, EPHB1, ETV5, EXTL3, F8, FCGR2A, FCGR3B, FECH, FES, FKBP1A,
FRK, FRZB, FTH1, GATA1, GBP2, GCG, KAT2A, GDF1, GEM, GLB1, GLI3, GNB3, GPD1, FFAR1, GSTA2, GSTZ1, GTF2H4, GTF3A, BRF1, GUSB, GYPA, HTT, HDC, HLA-B, HMGB2,
HMGB3, HMGN2, HNRNPC, HNRNPU, HOXA@, HOXC10, HOXC11, HSD3B1, HSPD1, IDH2, IFI16, IFIT3, IGSF1, IL3, IL5, IL9, IL13RA2, ING2, IRF3, IRF5, ITGB6, ITPR3, KCNH2, KIR3DL1, KRT7,
LAD1, AFF3, LGALS3BP, LGALS8, LIMS1, LPL, LPP, LYN, SH2D1A, TM4SF1, MXD1, MAS1, MC4R, MCM7, MDK, MEOX1, AFDN, MOS, MPST, MT-CO1, MTNR1B, TRIM37, MVD, MXI1, MYLK,
MYO10, HNRNPM, DRG1, NOP2, NONO, NOS1, NUMA1, OPRM1, P4HB, PAX2, PBX1, PF4, CDK14, PGK1, SLC25A3, PLAUR, PMAIP1, PODXL, PPP1R8, PPP2R1B, PPP2R2B, SRGN, PROX1, RELN, KLK7,
HTRA1, PSAP, PSMD4, PTGFR, PTGIS, PTPN9, PTPRF, PYCR1, RAB1A, RAB5A, RAD9A, RAN, RBBP6, REG1A, RELB, RFC2, RGS4, RNF2, RNF5, RNH1, RORC, RPA1, RPA2, RPL17, RPN2,
RPS6KA2, SORT1, S100A11, SALL1, CCL1, CCL4, CCL19, XCL1, SDHB, SEMA3F, SELENOP, SGCG, SIAH1, ST6GAL1, SKI, SLC2A3, SLC3A2, SLC12A3, SMARCE1, SMO, SNCB, SOD3, SOX5, SQLE, SRF,
ST13, ABCC8, SUV39H1, SYP, TAL1, TAP1, TCF3, TRA, TERF1, NR2F2, TFDP1, TGFB3, TIE1, TIMP4, TK1, TNFAIP1, TPI1, CRISP2, CCT3, TRPC1, TRPC5, TTC4, TTN, TYRP1, UBE2V1,
UBE3A, SUMO1, UGT1A, USF1, TRPV1, VRK1, XPO1, SLC30A1, PAX8, TFEB, SEM1, PSCA, PDHX, SLC7A5, GATD3, USP11, RBM10, AXIN1, CDC7, MAD1L1, STK24, OGT, SEMA7A, PPFIA1, PIAS1,
PDE5A, MBTPS1, TNFSF13, RAB11A, TNFRSF10C, TRIM24, FGF18, APLN, MCM3AP, WASF1, NOL3, MAP3K14, ANGPTL1, SART1, CBFA2T2, DDX21, UBE2L6, TRIP10, AIM2, MAP4K4, FHL5, PTGES, PRDX6, ST18, RAB11FIP3,
DCAF1, MAML1, HS3ST2, NR1H4, NR2E3, PDCD6IP, PARP3, PTPRU, ACTR2, BCAP31, G3BP1, PSME3, SPRY1, FSTL3, TUBA1B, CIB2, HTATIP2, PDPN, IGF2BP1, IGF2BP3, IGF2BP2, CLDN16, BRD8, SPIN1, RIPK3,
ADRM1, KAT7, ERLIN2, WDHD1, LZTS1, WIF1, AKAP13, PARK7, ACOT7, OIP5, CASC3, RRAS2, ITGA11, MLXIP, SMG1, STAB1, MGA, SATB2, PPP1R13B, KCNH4, AMACR, ZMYND8, TMEFF2, SUN2, QPCT,
SULT4A1, NELFB, GLCE, FBXO22, HSPB8, SNORD44, RNF11, DNAJC2, CACYBP, GLS2, POLL, TMEM97, GIT1, UBE2T, CARD10, SENP1, PSMC3IP, NOP53, SH3KBP1, KLK12, NOX4, CHST11, IL20, SOST, ASCC1,
KCNK9, UBR5, GTSE1, CXXC5, VTA1, ACKR4, UFM1, LSR, RTRAF, RSF1, SHC3, PTOV1, FXYD5, ERRFI1, WNT4, PRMT7, LEPROT, TRIM44, NSUN2, CASZ1, CYP2W1, CT55, TUG1, RNF31, KIF26B,
CDCA8, CEP55, TRIM62, NAT10, IMP3, BRF2, SLC39A9, HJURP, FERMT1, AMBRA1, HIF1AN, NSUN5, TENM3, ENAH, CHFR, SUSD2, TMPRSS4, AKIP1, TCIM, PMEPA1, CEACAM19, CIAPIN1, TWSG1, SLURP1, GFOD3P,
ARFGEF3, CBX8, RAB22A, AHRR, MIB1, ZNF398, ZBTB4, PLEKHB1, NTN4, TRPV4, SENP2, PBOV1, AFAP1, RINT1, MIIP, TNN, LRRC4, NOD2, COP1, TMPRSS3, TNS3, TUT1, MARCKSL1, AHNAK, TRPM8,
WDR77, FAT4, NOL9, PEAK1, LPCAT1, LINC00472, DHDDS, ZC3H12A, PDGFD, PDCD1LG2, HM13, VMP1, RHBDD1, RPAIN, HOPX, SNHG7, SLC22A16, WNT3A, PYGO2, CREB3L1, NAF1, CRB3, KLHDC7B, C10orf90, TMEM132D,
MSI2, ACVR1C, KCNH8, TAAR1, FOXR2, CACUL1, BCDIN3D, LINC00052, LYPD4, C1orf52, IL23R, CNTN4, PRSS55, SLC25A43, MARCHF8, IL27, CASC2, TINCR, HOXA-AS2, SCARA5, ACTBL2, MACC1, NDUFS7, PEDS1, PEDS1-UBE2V1,
MIR100HG, ARLN, MIRLET7G, MIR130A, MIR154, MIR188, MIR196A2, MIR199B, MIR25, MIR30E, MIR34C, BLID, MIAT, POTEKP, XRCC6P5, MIR133B, MIR324, MIR330, MIR370, MIR372, CISD2, MIR361, MIR379, MIR323B, MIR492,
MIR526B, MIR502, MIR506, POTEM, SNHG6, PRB2, MIR544A, HNRNPA1P10, MIR564, MIR660, MIR661, POTEF, TEC, MIR300, MIR876, MIR216B, MIR940, MIR944, MIR760, TRAP, MIR1258, MIR1271, PANDAR, CCAT2, GATD3B,
CDR1-AS, SNHG14, RN7SL263P, LINC02605, H3P40, ACLY, ACP1, ACP5, ACTN1, ACYP2, ADRA2A, ADRB1, ADRB3, GRK2, AP2B1, AFM, AGTR2, ALDH3A1, ALOX15, AMD1, AMHR2, BIN1, ANCR, ANG, APBB1,
AIRE, APOC3, APOD, AQP4, ARF3, ARHGDIB, ARNT, ARRB1, ARRB2, ASPH, ATHS, ATOX1, ATP1B2, ATP2A2, ATP2B3, ATP2B4, ATP6V1C1, AZU1, BAAT, BDKRB1, CFB, BNIP3L, KLF9, C3, CA1,
CA5A, CAMK2B, CANX, CAPG, CAPN2, CAST, CBS, CCNC, CCNF, CCNG1, CCNG2, CCT6A, CD6, CD69, CD81, CDC6, CDKN2D, CDR1, CENPA, CHD4, CHI3L2, CHIT1, CHRNA4, CMKLR1, CNR1,
COL4A2, CPA1, CRIP2, CSHL1, CSN1S1, CSNK2A1, CSRP2, CST1, CSTA, CYBA, CYC1, DAG1, DAPK3, DBT, DCK, AKR1C1, AKR1C2, DDX1, DHX9, CYB5R3, DNAH8, HBEGF, DUSP2, DUSP6, ECHS1,
EEF1A1, EFNA2, CELSR2, EGR3, SERPINB1, ELF1, EMP2, EPS15, ERG, ETF1, ETFA, ETV1, F7, F9, F10, ACSL1, FBN1, FGF5, FGR, FH, FOXJ1, FMOD, FOSL2, FRA7G, FRA16D,
FSHR, FUT1, FUT8, ACKR1, IFI6, GARS1, GAS6, GBP1, GFAP, GFPT1, GJA3, GJA8, GLP1R, GLUD1, GLUL, GNA11, GNA12, GNAS, GOLGA2, GPR39, GRK5, GRB14, PDIA3, GSPT1, GTF2H2,
H1-0, HABP2, HAS1, HBB, HCLS1, MNX1, HLA-DQA1, MR1, HNMT, HNRNPA2B1, HOXA7, HOXA11, HOXB@, HOXB3, HOXB5, HPD, HPRT1, HSPA2, HSPA9, HTR2A, MRPL58, ID4, IGKC, RBPJ, IL2RB,
IL4R, IL7R, IL15RA, IL16, TNFRSF9, ILF3, INS, INSRR, PDX1, IRF7, ITGA2B, ITGA4, ITGB5, KCNN3, KIF2A, KIR2DS1, KIR3DL2, KNG1, KIF11, KRT6A, KRT13, L1CAM, LAMC2, LCN1, LGALS4
